Organism: Rattus norvegicus
Source: Alliance of Genome Resources disease annotations
Evidence codes: IEA electronic annotation

Associated genes (1):
- Cst3 (cystatin C): implicated via orthology, IEA based on CST3 (Hsa)

Disease: age related macular degeneration 11
An age related macular degeneration conferred by variation in the CST3 gene on chromosome 20p11.
Identifier: DOID:0110023
Synonyms: ARMD11
Parent terms: is a age related macular degeneration
